Organism: Mus musculus
Source: miEAA, NPInter mature

microRNAs (4):
mmu-miR-149-5p, mmu-miR-6370, mmu-miR-665-3p, mmu-miR-7220-3p

microRNA set: NONMMUG027266
